Abnormal Sympathetic Nervous System Physiology MP:0004183
Mus musculus, Enrichr library MGI Mammalian Phenotype Level 4 2024

Set type: genes associated with a phenotype
Resource: http://www.informatics.jax.org/

Genes (14):
Ache, Acvrl1, Arl6, Cacna1b, Calca, Cela2a, Drd5, Edn1, Lep, Mecp2, Ntrk1, Prkaa2, Tnnc1, Vav3
